BANF acoustic neurinoma
Homo sapiens, Enrichr library Rare Diseases AutoRIF ARCHS4 Predictions

Set type: genes associated with a disease
Resource: https://amp.pharm.mssm.edu/geneshot/

Genes (200):
AARS1, ABL1, ACIN1, ACLY, ACTN1, ACTN4, AHCY, AKT1, ANKRD52, ANLN, AP2B1, AP2M1, AP3D1, ARF3, ARHGAP11A, ARHGAP35, ATAD3A, ATN1, ATXN2L, ATXN7L3, BAG6, BLTP2, CAD, CALR, CANX,
CAPNS1, CARM1, CCAR2, CDC42BPB, CDK16, CENPB, CERS2, CHD4, CHERP, CIT, CKAP5, CLPTM1, CLTC, CLUH, CNOT1, CTNNA1, DAG1, DDB1, DDX42, DHX37, DHX9, DYNC1H1, E2F1, EEF2, EIF3B,
EIF3C, EIF4G1, EIF4H, ERF, ETF1, FAM168B, FBXL19, FLII, FLNA, FOXM1, FSCN1, FUBP3, GALNT2, GANAB, GATAD2A, GBF1, GCN1, GIT1, GNB1, GPR107, GTF3C1, HCFC1, HDGF, HDLBP, HIRA,
HMGXB3, HNRNPL, HNRNPUL1, HUWE1, HYOU1, ICMT, ILF3, INCENP, INPPL1, INTS1, IPO7, IRAK1, KDM5C, KHSRP, KIFC1, KLC2, KPNB1, LARP1, LASP1, LMNB1, LMNB2, LONP1, LRRC59, MAPKAP1, MAZ,
MCM2, MCM4, MLEC, MOGS, MPRIP, MYBBP1A, MYBL2, MYO1C, NACC1, NCAPD2, NCAPD3, NCAPG2, NCOR2, NDST1, NELFB, NOC2L, NOMO1, NOP9, NSD2, NUP153, NUP188, NUP205, PES1, PHRF1, PIEZO1,
PIP5K1A, PKM, POM121, PPM1G, PPP5C, PRC1, PRKCSH, PRKDC, PRPF19, PRPF8, PRRC2A, PRRC2B, PSMD2, PSMD3, PTBP1, PTPA, PTPN11, RAB35, RACGAP1, RAD23B, RANGAP1, RCC2, RNF40, SBF1, SCAF1,
SCRIB, SEC16A, SEC61A1, SENP3, SEPTIN9, SF3B3, SHC1, SKI, SLC39A7, SLC4A2, SLC7A1, SMARCD1, SMG5, SMPD4, SNRNP200, SPAG5, SREBF2, SSRP1, STIP1, STRN4, SUPT5H, SUPT6H, SURF4, SZRD1, TAF15,
TAOK2, TBC1D9B, TKT, TNPO2, TPD52L2, TPX2, TRAF7, TRIM28, TRIO, TRRAP, U2AF2, UBA1, UBE3C, UBTF, UPF1, USP5, VARS1, VCP, WDR5, XPOT, YBX1, YKT6, YWHAG, ZC3H7B, ZDHHC5
